Organism: Drosophila melanogaster
Source: FlyBase phenotype annotations (phenotypic class, or the anatomical structure affected) (part 1 of 2)
Aspect: phenotypic class

Genes whose perturbation gives this phenotype (389):
- A44: A44<A44> (somatic clone, third instar larval stage) PMID:16749923
- Acbp6: Acbp6<Δ1> (adult stage, semidominant, conditional) PMID:37989752
- ago: ago<3> (adult stage, somatic clone) PMID:11565033
- AGO1: AGO1<Q127X> (somatic clone) PMID:24474768
- AGO2: AGO2<51B> (embryonic stage) PMID:16024657; AGO2<414> PMID:16024657
- Alg3: Alg3<tid2> (larval stage, somatic clone) PMID:29870719
- alphaTub67C: αTub67C<RX2.1> (spermatogenesis) PMID:34017013; αTub67C<RX2.1> (somatic clone, spermatogenesis) PMID:34017013; αTub67C<1> (spermatogenesis) PMID:34017013; 2 more
- aop: aop<ACT.sev> (adult stage) PMID:33253156
- Aos1: Aos1<c06048> (somatic clone, third instar larval stage) PMID:22745316
- AP-2sigma: AP-2σ<ang-7> (adult stage, somatic clone) PMID:26920756
- aPKC: aPKC<k06403> (somatic clone) PMID:14657233; aPKC<k06403> (pupal stage, somatic clone) PMID:12900452
- asp: asp<unspecified> (pupal stage) PMID:15242765
- AspRS: AspRS<k05408> (cell autonomous, larval stage, somatic clone) PMID:10225996
- Atg7: Atg7<d77> (dominant, larval stage) PMID:31428609
- atlas: atlas<Δ> (spermatogenesis) PMID:34478447
- ato (atonal): ato<1> (somatic clone, third instar larval stage) PMID:29576424; ato<w> (adult stage) PMID:29576424; ato<1> (adult stage) PMID:29576424
- aurB: aurB<L27> (adult stage, recessive, somatic clone) PMID:30298781; aurB<L27> (larval stage, recessive, somatic clone) PMID:30298781
- babo: babo<9> (larval stage, somatic clone) PMID:18171686
- ball: ball<E107> (larval stage) PMID:16301329; ball<2> (larval stage) PMID:24876388
- bam: bam<hs.PO> (heat sensitive) PMID:26504174; bam<hs.PO> (heat sensitive) PMID:20018708; bam<ΔPEST> PMID:20018708; 1 more
- Bap55: Bap55<LL05955> (recessive) PMID:21284845
- Bet3: Bet3<77> (larval stage, somatic clone) PMID:29273580
- bgm: bgm<1> (adult stage) PMID:29739804
- blw: blw<k04409> (cell autonomous, larval stage, somatic clone) PMID:10225996
- bonsai (bonsai): bonsai<k08322> (cell autonomous, larval stage, somatic clone) PMID:10225996
- borr: borr<E133> (larval stage, somatic clone) PMID:16224046; borr<unspecified> (embryonic stage) PMID:16224046
- bowl: bowl<1> (embryonic stage) PMID:11784087
- brat: brat<2L-150-11> (embryonic stage, maternal effect) PMID:16564014
- btsz: btsz<J5-2> (adult stage, recessive) PMID:14581614
- btz: btz<1> (embryonic stage, maternal effect) PMID:9012526; btz<1> (adult stage, maternal effect) PMID:9012526
- BubR1: BubR1<D1326A> (oogenesis, oogenesis) PMID:32579921; BubR1<AAN> (oogenesis, oogenesis) PMID:32579921; BubR1<K1204A> (oogenesis, oogenesis) PMID:32579921; 2 more
- bun: bun<A5G3> (larval stage) PMID:21926302; bun<A-149B> (somatic clone) PMID:18226226; bun<A-Q578X> (recessive, somatic clone) PMID:18226226; 6 more
- Bx: Bx<7> (recessive, wandering third instar larval stage) PMID:31819023
- CadN: CadN<M12> (adult stage) PMID:26440886
- Caf1-55: Caf1-55<p55-1> (adult stage, somatic clone) PMID:22241697; Caf1-55<p55-1> (larval stage, somatic clone) PMID:22241697
- Cdc27: Cdc27<E45> (somatic clone, third instar larval stage) PMID:16749923
- Cdk1: Cdk1<A171T> (oogenesis, oogenesis) PMID:9450931; Cdk1<A171T> (heat sensitive) PMID:12456723; Cdk1<E1-24> (somatic clone) PMID:15110045
- Cdk4: Cdk4<3> (somatic clone) PMID:10970847; Cdk4<3> PMID:10970847; Cdk4<3> (recessive) PMID:15514060
- Cdk5alpha (Cdk5 activator-like protein): Cdk5α<+t5.5> (adult stage, progressive) PMID:29469033
- CG10096: CG10096<e00276> (oogenesis, recessive) PMID:30008327
- CG1317: CG1317<Δ6-1> (larval stage, somatic clone) PMID:32559195
- CG14545: bbn<KO> (oogenesis, oogenesis) PMID:40215271
- CG16935: Mecr<LL04663> (adult stage, somatic clone - tissue specific) PMID:37653044
- CG17202: Mycbp<KO> (oogenesis, oogenesis) PMID:40215271
- CG44249: miso<null> (oogenesis, oogenesis, progressive) PMID:40169226
- CG5961: CG5961<G4347> (adult stage) PMID:27173356
- chb: chb<6> (oogenesis, oogenesis) PMID:12538517
- Chchd2: Chchd2<H43> (adult stage, progressive) PMID:28589937; Chchd2<null> (adult stage) PMID:31799427
- chic: chic<37> (spermatogenesis) PMID:8756289
- chico: chico<flp147E> PMID:10399915
- chinmo: chinmo<ST> (adult stage, progressive) PMID:25453558
- CkIalpha: CkIα<8B12> (adult stage, somatic clone) PMID:35437864
- cmet: cmet<Δ> (germline clone, oogenesis, oogenesis) PMID:10893249
- cnk: cnk<sag13L> (third instar larval stage) PMID:10906455; cnk<sag32-3> (somatic clone, third instar larval stage) PMID:10906455; cnk<sag13L> (somatic clone, third instar larval stage) PMID:10906455
- COX4L: COX4L<KO> (spermatogenesis) PMID:35327978
- Cpes: Cpes<KO> PMID:30185559
- crc: crc<MI02300-GFSTF.1> (oogenesis, oogenesis) PMID:34919148
- ct: ct<db7> (somatic clone) PMID:16141223; ct<db7> (oogenesis, oogenesis, somatic clone) PMID:16141223
- Cul4: Cul4<JJ11> (larval stage) PMID:31170139
- cutlet: cutlet<unspecified> (oogenesis, oogenesis) PMID:11161570
- CycA: CycA<C8LR1> (embryonic stage) PMID:15203007; CycA<3> (embryonic stage) PMID:10837130
- CycD: CycD<2> PMID:15514060; CycD<1> PMID:15514060
- CycE: CycE<01672> (oogenesis, oogenesis) PMID:8843202
- CycG: CycG<HR7> (adult stage) PMID:26274446
- da (daughterless): da<10> (somatic clone, third instar larval stage) PMID:8873754
- dachs: dachs<1> PMID:16735478
- dally: dally<80> PMID:17609110; dally<06464> PMID:17609110
- Dbx: Dbx<Δ48> (late embryonic stage) PMID:30837222
- Dcr-1: Dcr-1<Q1147X> (adult stage, somatic clone) PMID:18213359; Dcr-1<Q1147X> (somatic clone) PMID:24474768
- DCTN1-p150: DCTN1-p150<t.hs> PMID:9108366; DCTN1-p150<Gl-1> (adult stage) PMID:9108366
- DENR (Density regulated protein): DENR<KO> PMID:25043021
- Dhc64C (Dynein heavy chain 64C): Dhc64C<4-19> (larval stage, somatic clone) PMID:11056531
- Dhpr: Dhpr<17-4> (adult stage) PMID:31555733
- dia (diaphanous): dia<1> (spermatogenesis) PMID:8756289
- dind: dind<Δ9> (adult stage, somatic clone) PMID:35115400; dind<Δ66> (adult stage, somatic clone) PMID:35115400; dind<Δ9> (adult stage, somatic clone) PMID:35437864; 2 more
- DIP-alpha: DIP-α<-50F> (adult stage) PMID:35385751; DIP-α<-20F> (adult stage) PMID:35385751; DIP-α<null1> (adult stage) PMID:35385751
- Dlg5 (Discs large 5): Dlg5<Ex13> (larval stage, somatic clone) PMID:32552730
- Dlic: Dlic<unspecified> (female) PMID:18799620
- Dnaaf3: Dnaaf3<ΔCR> (spermatogenesis) PMID:34553759
- dom: dom<LL05537> (recessive) PMID:21284845
- dpn: dpn<1> (larval stage) PMID:10660675
- dpp: dpp<hr56> (dominant, progressive) PMID:18371381; dpp<hr4> (dominant, progressive) PMID:18371381
- dpr6: dpr6<null> (adult stage) PMID:35385751
- Dr: Dr<lacZ-Δ89> (embryonic cycle 12) PMID:9272951; Dr<lacZ-Δ89> (embryonic cycle 16) PMID:9272951; Dr<4-4> (embryonic stage) PMID:28716930
- drm: drm<1> (embryonic stage) PMID:11784087
- dsl: dsl<m137> (larval stage) PMID:6813163; dsl<e20> (larval stage) PMID:6813163; dsl<g30> (larval stage) PMID:6813163; 1 more
- E(Pc): E(Pc)<1> (recessive) PMID:21284845
- E(spl)m7-HLH: M7.S<M7> (somatic clone, third instar larval stage) PMID:16749923
- E(z): E(z)<731> (somatic clone) PMID:17287254
- E2f1: E2f1<07172> (somatic clone, third instar larval stage) PMID:33558234
- ebi: ebi<unspecified> (embryonic stage) PMID:11032805
- ecd: ecd<1> (larval stage, heat sensitive) PMID:25476260; ecd<Δ> (somatic clone - tissue specific, third instar larval stage) PMID:33444449; ecd<l(3)23> (somatic clone - tissue specific, third instar larval stage) PMID:33444449; 1 more
- edl: edl<k06602> (embryonic stage) PMID:29869981
- Egfr: Egfr<f11> (larval stage, somatic clone) PMID:8404527; Egfr<f2> (embryonic stage) PMID:9637680; Egfr<f24> (larval stage, recessive) PMID:19141677; 1 more
- egg: egg<1473> (germline clone, oogenesis, oogenesis, progressive) PMID:24485852; egg<2138> (germline clone, oogenesis, oogenesis, progressive) PMID:24485852; egg<2138> (oogenesis, progressive, somatic clone) PMID:24485852; 1 more
- egr: egr<1> (adult stage, progressive) PMID:32715522
- eIF3d1 (eukaryotic translation initiation factor 3 subunit d1): eIF3d1<EY05735> (somatic clone, spermatogenesis) PMID:40067813; eIF3d1<EP-654a> (somatic clone, spermatogenesis) PMID:40067813
- eIF3e (eukaryotic translation initiation factor 3 subunit e): eIF3e<A69> (somatic clone, third instar larval stage) PMID:16749923
- eIF4A: eIF4A<1006> (germline clone) PMID:19556547; eIF4A<1006> (cell autonomous, larval stage, somatic clone) PMID:10225996; eIF4A<1069> (cell autonomous, larval stage, somatic clone) PMID:10225996; 2 more
- eIF4E1: eIF4E1<S058911> (somatic clone, spermatogenesis) PMID:40067813
- emc: emc<ip15> (embryonic stage) PMID:7956831; emc<AP6> PMID:19118542; emc<1> (recessive, somatic clone) PMID:8562423
- EMC1: EMC1<1> (adult stage, somatic clone) PMID:31263175
- EMC3: EMC3<G7> (adult stage, progressive, somatic clone) PMID:31263175
- EMC5: EMC5<G2> (adult stage, progressive, somatic clone) PMID:31263175
- EMC6: EMC6<N10> (adult stage, progressive, somatic clone) PMID:31263175
- EMC8-9: EMC8-9<1> (adult stage, somatic clone) PMID:31263175
- ems: ems<3> (pupal stage, somatic clone) PMID:17314131; ems<3> (adult stage, somatic clone) PMID:17314131; ems<3> (larval stage, somatic clone) PMID:17314131
- EndoA: EndoA<Δ4> (adult stage, somatic clone, conditional) PMID:27720484
- EndoB: EndoB<4> (adult stage) PMID:34933093; EndoB<4> (adult stage, light conditional) PMID:34933093
- enok: enok<1> (larval stage, somatic clone) PMID:11231125; enok<1> (germline clone, oogenesis, oogenesis, progressive) PMID:11231125
- esg: esg<Δ> (somatic clone, spermatogenesis) PMID:38987866
- ex: ex<e1> (third instar larval stage) PMID:22069188
- eya: eya<cli-IID> (adult stage, somatic clone) PMID:9428512
- eyg: eyg<P20MD1> (somatic clone, third instar larval stage) PMID:14702038
- Fer2: Fer2<MB09480> (adult stage, progressive) PMID:35301315; Fer2<e03248> (adult stage, recessive) PMID:35301315
- fj (four-jointed): fj<2> PMID:7555705
- foxo: foxo<Δ94> (adult stage, progressive, recessive) PMID:29529025
- Fs: Fs<null> (progressive, spermatogenesis) PMID:34363758
- fs(1)Yb: fs(1)Yb<1> (oogenesis, oogenesis) PMID:11463375
- gbb: gbb<D4> (dominant, progressive) PMID:18371381
- gcl: gcl<rev390> (embryonic stage, recessive) PMID:28743001
- gcm: gcm<N7-4> (embryonic stage) PMID:10588877; gcm<rA87.P> (adult stage) PMID:27886257
- Gfat2: Gfat2<Δ1> (adult stage, recessive, somatic clone) PMID:30220570
- gig: gig<192> (somatic clone, spermatogenesis) PMID:34898607; gig<109> (somatic clone) PMID:15110045; gig<192> (somatic clone) PMID:23843608
- gish: gish<04895> (adult stage, germline clone, progressive) PMID:28720768; gish<04895> (adult stage, progressive) PMID:28720768
- gl: gl<60j> (third instar larval stage) PMID:26952983
- GPHR: GPHR<k34> PMID:24357227; GPHR<LL03674> PMID:24357227
- grnd: grnd<MI05292> (adult stage, progressive) PMID:32715522
- grp: grp<SK1> (somatic clone) PMID:40811058
- gry: gry<7> (larval stage, somatic clone) PMID:29273580
- H: H<mutNLS3> (larval stage) PMID:31326540; H<attP> (larval stage) PMID:33937259; H<attP> (larval stage) PMID:31326540
- hd: hd<Ff> (somatic clone) PMID:15854909; hd<Ff> (larval stage, somatic clone) PMID:15854909
- HDAC1: HDAC1<3-10> (somatic clone) PMID:18454196
- hkb: hkb<351> (embryonic stage) PMID:38275142; hkb<121> (embryonic stage) PMID:38275142; hkb<2> (larval stage) PMID:32556724
- Hr3: Hr3<EY10268> (cell non-autonomous) PMID:20463884; Hr3<EY05451> (cell non-autonomous) PMID:20463884
- hrn: hrn<1> (somatic clone) PMID:12571111
- hth: hth<64-1> (embryonic stage) PMID:23821438; hth<Meis1-P2> (embryonic stage 15, recessive) PMID:28715417
- htl: htl<YY262> (embryonic stage) PMID:29869981
- ida: ida<Δ107> (germline clone, oogenesis, oogenesis) PMID:11870214; ida<D14> (germline clone, oogenesis, oogenesis) PMID:11870214; ida<PL17> (third instar larval stage) PMID:16749923
- IleRS: IleRS<C19> (somatic clone, third instar larval stage) PMID:16749923; IleRS<B44> (somatic clone, third instar larval stage) PMID:16749923; IleRS<C62> (somatic clone, third instar larval stage) PMID:16749923
- Ilk: Ilk<1> (adult stage, somatic clone) PMID:23410794
- Ilp6: Ilp6<41> (third instar larval stage) PMID:26650355; Ilp6<4591> PMID:20059957
- InR: InR<E19> PMID:11250149
- iPLA2-VIA: iPLA2-VIA<null> (adult stage, progressive) PMID:31548400; iPLA2-VIA<Δ174> (adult stage, progressive) PMID:29909971
- Ir8a (Ionotropic receptor 8a): Ir8a<1> (adult stage, progressive) PMID:38832356
- Ire1: Ire1<f02170> (larval stage, somatic clone) PMID:37924514
- jus: jus<iso7.8> (adult stage) PMID:26440886
- kay: kay<1> (embryonic stage) PMID:34990456; kay<2> (embryonic stage) PMID:34990456
- KdelR (KDEL receptor): KdelR<EY07077> (larval stage, somatic clone) PMID:38213621; KdelR<k00311> (larval stage, somatic clone) PMID:38213621
- Kdm5: Kdm5<k06801> (adult stage, somatic clone) PMID:26490676
- Keap1: Keap1<EY5> (adult stage, somatic clone) PMID:25166757
- kermit: kermit<M262> (adult stage) PMID:21029723
- Khc: Khc<20> (adult stage, somatic clone) PMID:10749933; Khc<27> (adult stage, somatic clone) PMID:10749933
- kis: kis<k04513> (cell non-autonomous, larval stage, somatic clone) PMID:9491068
- kn: kn<col-1> (embryonic stage) PMID:21695052; kn<col-2> (embryonic stage) PMID:21695052
- l(1)19Ed (lethal (1) 19Ed): D76<D76> (somatic clone, third instar larval stage) PMID:16749923
- l(1)sc: l(1)sc<KK103581> (larval stage) PMID:25501037
- l(2)efl: l(2)efl<HR> (embryonic stage 15) PMID:34162956
- l(2)gd1: l(2)gd1<d7> (larval stage, somatic clone) PMID:12648493
- l(2)gl: l(2)gl<4> (somatic clone) PMID:23708122
- l(2)k07620: l(2)k07620<k07620> (larval stage, somatic clone) PMID:9491068; l(2)k07620<k07620> (cell non-autonomous, larval stage, somatic clone) PMID:9491068
- l(3)A11: l(3)A11<E80> (somatic clone, third instar larval stage) PMID:16749923; l(3)A11<A11> (somatic clone, third instar larval stage) PMID:16749923; l(3)A11<A58> (somatic clone, third instar larval stage) PMID:16749923; 2 more
- l(3)A38: l(3)A38<B18> (somatic clone, third instar larval stage) PMID:16749923; l(3)A38<B10> (somatic clone, third instar larval stage) PMID:16749923; l(3)A38<A38> (somatic clone, third instar larval stage) PMID:16749923
- l(3)A41: l(3)A41<E50> (somatic clone, third instar larval stage) PMID:16749923; l(3)A41<A41> (somatic clone, third instar larval stage) PMID:16749923
- l(3)A57: l(3)A57<A57> (somatic clone, third instar larval stage) PMID:16749923
- l(3)B29: l(3)B29<B29> (somatic clone, third instar larval stage) PMID:16749923; l(3)B29<H26> (somatic clone, third instar larval stage) PMID:16749923
- l(3)B57: l(3)B57<B57> (somatic clone, third instar larval stage) PMID:16749923
- l(3)C10: l(3)C10<C10> (somatic clone, third instar larval stage) PMID:16749923
- l(3)C79: l(3)C79<C79> (somatic clone, third instar larval stage) PMID:16749923
- l(3)CL62: l(3)CL62<CL62> (somatic clone, third instar larval stage) PMID:16749923
- l(3)CMV45: l(3)CMV45<CMV45> (somatic clone, third instar larval stage) PMID:16749923
- l(3)F582: l(3)F582<F582> (somatic clone, third instar larval stage) PMID:16749923; l(3)F582<G82> (somatic clone, third instar larval stage) PMID:16749923
- l(3)GL29: l(3)GL29<GL29> (somatic clone, third instar larval stage) PMID:16749923
- l(3)LVC73: l(3)LVC73<LVC73> (third instar larval stage) PMID:16749923
- l(3)Me10: l(3)Me10<1> (somatic clone) PMID:15110045
- l(3)ML72: l(3)ML72<ML72> (somatic clone, third instar larval stage) PMID:16749923
- l(3)OL24: l(3)OL24<OL24> (somatic clone, third instar larval stage) PMID:16749923
- l(3)OL61: l(3)OL61<OL61> (somatic clone, third instar larval stage) PMID:16749923
- l(3)PL13: l(3)PL13<PL13> (third instar larval stage) PMID:16749923
- LanA: LanA<12641> (adult stage, somatic clone) PMID:23410794; LanA<9-32> (adult stage, somatic clone) PMID:23410794
- Lasp: Lasp<y45> (embryonic stage 11) PMID:19036801
- lilli: lilli<XS575> (blastoderm stage, germline clone, maternal effect) PMID:25679530
- Lime: Lime<MI02952> (larval stage) PMID:31085193
- Lis-1: Lis-1<G10.14> (oogenesis, oogenesis) PMID:10498683; Lis-1<G10.14> (larval stage, somatic clone) PMID:11056531
- Lk6: Lk6<15> PMID:15649360
- lncRNA:CR42858: lncRNA:CR42858<KO> (adult stage, male) PMID:27516619
- lncRNA:CR43484 (long non-coding RNA:CR43484): lncRNA:CR43484<KO> (adult stage, male) PMID:27516619
- lncRNA:TS23: lncRNA:TS23<KO> (adult stage, male) PMID:27516619
- Lnk: Lnk<4Q3> (somatic clone) PMID:19680438; Lnk<d07478> PMID:20417156; Lnk<d07478> PMID:20333234; 1 more
- lqfR: lqfR<Δ117> (somatic clone) PMID:19376106
- Lrrk: Lrrk<e03680> (adult stage, conditional) PMID:27720484
- mAcon1: mAcon1<A259T> (adult stage, dominant, chemical conditional) PMID:38007539
- Mad: Mad<12> (somatic clone) PMID:21238929; Mad<12> (somatic clone) PMID:11578864; Mad<12> (adult stage, somatic clone) PMID:18213359
- Madm: Madm<2D2> (adult stage, somatic clone) PMID:26323255; Madm<3T4> (adult stage, somatic clone) PMID:26323255
- magu: magu<2> (recessive) PMID:20453847
- mahj: mahj<1> (larval stage) PMID:31170139
- mask: mask<10.22> (adult stage, somatic clone) PMID:11782402; mask<10.22> (larval stage, somatic clone) PMID:11782402

Phenotype: decreased cell number
Phenotype that is a decrease in the number of cells in a whole animal or in some specific organ, tissue or clone of cells compared to wild-type. This phenotype is not necessarily accompanied by decreased growth - there may be fewer cells in an otherwise normal volume of tissue.
Identifier: FBcv:0000359
Synonyms: reduced cell number
Parent terms: is a abnormal cell number
Child terms with annotated genes: hypoplasia (6)
